# 3-demethylubiquinol 3-O-methyltransferase activity

Organism: Pseudomonas aeruginosa PAO1
Source: Gene Ontology annotations
Aspect: molecular function
Evidence codes: IEA electronic annotation

Catalysis of the reaction: a 3-demethylubiquinol + S-adenosyl-L-methionine = a ubiquinol + S-adenosyl-L-homocysteine + H+.

Genes annotated directly (1):
- ubiG (ubiquinone biosynthesis O-methyltransferase): enables, IEA

Identifier: GO:0061542
Synonyms: 3-demethylubiquinol-n 3-O-methyltransferase activity
Parent terms: is a O-methyltransferase activity; is a S-adenosylmethionine-dependent methyltransferase activity
